CIAO2A (Homo sapiens): relations recorded in MSigDB transcription factor motif sets

CIAO2A has its expression controlled by AR; ESRRA; ETS2; ETV7; GATA6; LEF1; PBX1; SP1.